microRNA set: integrin-mediated signaling pathway
Species: Homo sapiens
Database: miEAA, miRPathDB GO Biological process mature

microRNAs (7):
- hsa-miR-1-3p
- hsa-miR-135a-5p
- hsa-miR-218-5p
- hsa-miR-29a-3p
- hsa-miR-29b-3p
- hsa-miR-29c-3p
- hsa-miR-484
